thymidine metabolic process (GO:0046104)
Homo sapiens, miEAA, GO Annotations indirect mature

microRNAs (44):
- hsa-miR-103a-3p
- hsa-miR-105-5p
- hsa-miR-107
- hsa-miR-1229-5p
- hsa-miR-1249-5p
- hsa-miR-181a-2-3p
- hsa-miR-181d-3p
- hsa-miR-186-3p
- hsa-miR-193b-3p
- hsa-miR-194-3p
- hsa-miR-197-5p
- hsa-miR-2113
- hsa-miR-26b-5p
- hsa-miR-3132
- hsa-miR-3665
- hsa-miR-3924
- hsa-miR-4503
- hsa-miR-4510
- hsa-miR-4639-3p
- hsa-miR-4724-5p
- hsa-miR-4736
- hsa-miR-4752
- hsa-miR-4775
- hsa-miR-4779
- hsa-miR-4799-5p
- hsa-miR-497-3p
- hsa-miR-5010-3p
- hsa-miR-590-3p
- hsa-miR-6127
- hsa-miR-6129
- hsa-miR-6130
- hsa-miR-6133
- hsa-miR-6512-3p
- hsa-miR-6720-5p
- hsa-miR-675-3p
- hsa-miR-6777-3p
- hsa-miR-6792-5p
- hsa-miR-6797-5p
- hsa-miR-6820-5p
- hsa-miR-6833-5p
- hsa-miR-6849-3p
- hsa-miR-6888-5p
- hsa-miR-766-3p
- hsa-miR-7853-5p
